spindle oscillation variant
Caenorhabditis elegans, WormBase phenotype annotations

The spindle in the early embryo is aberrant in the characteristic posterior aster oscillations that occur along the transverse longitudinal axis of the spindle.

Identifier: WBPhenotype:0001960
Parent terms: is a spindle variant

Genes whose perturbation gives this phenotype (6):
- goa-1 (Guanine nucleotide-binding protein G(o) subunit alpha): (RNAi) WBPaper00005878
- gpa-16 (Guanine nucleotide-binding protein alpha-16 subunit): (allele) WBPaper00031928; (RNAi) WBPaper00005878
- gpr-1 (G-protein regulator 1): (RNAi) WBPaper00005878
- gpr-2 (G-protein regulator 2): (RNAi) WBPaper00005878
- lin-5 (Spindle apparatus protein lin-5): (RNAi) WBPaper00005878
- Y95B8A.21: (allele) WBPaper00031928
